GO term: regulation of cell communication
Species: Canis lupus familiaris
Database: Gene Ontology annotations
Description: Any process that modulates the frequency, rate or extent of cell communication. Cell communication is the process that mediates interactions between a cell and its surroundings. Encompasses interactions such as signaling or attachment between one cell and another cell, between a cell and an extracellular matrix, or between a cell and any other aspect of its environment.
Identifier: GO:0010646
Parent terms: is a regulation of cellular process
Regulates: regulates cell communication
Child terms with annotated genes: regulation of signal transduction (1867); positive regulation of cell communication (1001); negative regulation of cell communication (813); regulation of cell communication by electrical coupling (5); regulation of hormone secretion (104); regulation of transmission of nerve impulse (8); regulation of Wnt protein secretion (3); regulation of AV node cell action potential (2); regulation of Purkinje myocyte action potential (1); regulation of SA node cell action potential (1); regulation of trans-synaptic signaling (268)
Aspect: biological process
Further genes annotated only to more specific terms: 2130
Evidence codes: IEA electronic annotation

Genes annotated directly: involved in, IEA (13):
- A0A8I3P9Q7
- DDO (D-aspartate oxidase)
- FMR1 (Fragile X messenger ribonucleoprotein 1)
- GSG1L (GSG1 like)
- HIP1 (huntingtin interacting protein 1)
- LIF (LIF interleukin 6 family cytokine)
- LOC119867035 (intersectin-1-like)
- LRP2 (LDL receptor related protein 2)
- NEDD4 (NEDD4 E3 ubiquitin protein ligase)
- NEURL1 (neuralized E3 ubiquitin protein ligase 1)
- NRG1 (neuregulin 1)
- PLK3 (polo like kinase 3)
- RPTOR (regulatory associated protein of MTOR complex 1)
